paraparesis, tropical spastic; tropical spastic paraparesis
Homo sapiens, Harmonizome dataset GAD Gene-Disease Associations

disease cluster belonging to disease group neurological (Genetic Association Database)

Set type: disease
Association: gene-disease associations curated from genetic association studies
Measurement: genetic association by data aggregation from genome-wide association and other genetic association studies

Genes (20):
- KIR2DS5 (killer cell immunoglobulin like receptor, two Ig domains and short cytoplasmic tail 5)
- KIR2DL5A (killer cell immunoglobulin like receptor, two Ig domains and long cytoplasmic tail 5A)
- HLA-DQB1 (major histocompatibility complex, class II, DQ beta 1)
- HLA-B (major histocompatibility complex, class I, B)
- KIR2DL4 (killer cell immunoglobulin like receptor, two Ig domains and long cytoplasmic tail 4)
- IL10 (interleukin 10)
- KIR2DL1 (killer cell immunoglobulin like receptor, two Ig domains and long cytoplasmic tail 1)
- KIR2DS1 (killer cell immunoglobulin like receptor, two Ig domains and short cytoplasmic tail 1)
- HLA-A (major histocompatibility complex, class I, A)
- KIR2DL2 (killer cell immunoglobulin like receptor, two Ig domains and long cytoplasmic tail 2)
- KIR3DL2 (killer cell immunoglobulin like receptor, three Ig domains and long cytoplasmic tail 2)
- KIR2DL3 (killer cell immunoglobulin like receptor, two Ig domains and long cytoplasmic tail 3)
- KIR3DL3 (killer cell immunoglobulin like receptor, three Ig domains and long cytoplasmic tail 3)
- KIR2DS2 (killer cell immunoglobulin like receptor, two Ig domains and short cytoplasmic tail 2)
- KIR3DL1 (killer cell immunoglobulin like receptor, three Ig domains and long cytoplasmic tail 1)
- HLA-DRB1 (major histocompatibility complex, class II, DR beta 1)
- HLA-C (major histocompatibility complex, class I, C)
- KIR2DS3 (killer cell immunoglobulin like receptor, two Ig domains and short cytoplasmic tail 3)
- KIR2DS4 (killer cell immunoglobulin like receptor, two Ig domains and short cytoplasmic tail 4 (gene/pseudogene))
- KIR3DS1 (killer cell immunoglobulin like receptor, three Ig domains and short cytoplasmic tail 1)
